Phenotype: abnormal T cell clonal deletion
Species: Mus musculus
Database: Mouse Genome Informatics, Mammalian Phenotype annotations of single-gene genotypes
Description: a defect in the process of removal of immature T lymphocytes that interact with self antigens during maturation
Identifier: MP:0005002
Synonyms: T cell clonal deletion abnormalities; T lymphocyte clonal deletion abnormalities; T-cell clonal deletion abnormalities
Parent terms: is a abnormal negative T cell selection; is a abnormal clonal deletion

Genes whose perturbation gives this phenotype (6):
- Cd40lg (CD40 ligand): Cd40lg<tm1Imx>/Cd40lg<tm1Imx> PMID:11342622
- Fas (Fas cell surface death receptor): Fas<tm1Osa>/Fas<tm1Osa> PMID:8700897
- Fyn (Fyn proto-oncogene, Src family tyrosine kinase): Fyn<tm1Sor>/Fyn<tm1Sor> PMID:1387588
- Il2rb (interleukin 2 receptor, beta chain): Il2rb<tm1Mak>/Il2rb<tm1Mak> PMID:12196288
- Il6st (interleukin 6 signal transducer): Il6st<tm1Thir>/Il6st<tm1Thir> PMID:12370259
- Zap70 (zeta-chain (TCR) associated protein kinase): Zap70<m1Saka>/Zap70<m1Saka> PMID:19841086; Zap70<tm2.1Weis>/Zap70<tm2.1Weis> PMID:19841086; Zap70<m1Saka>/Zap70<tm2.1Weis> PMID:19841086
